increased circulating tyrosine level
Rattus norvegicus, Rat Genome Database, Mammalian Phenotype annotations

increase in the amount per unit of blood of tyrosine

Identifier: MP:0013723
Synonyms: tyrosinaemia; tyrosinemia
Parent terms: is a abnormal circulating tyrosine level; is a increased circulating amino acid level

Genes whose perturbation gives this phenotype (1):
- Fah (fumarylacetoacetate hydrolase): PMID:27510266
